haplotyping
Homo sapiens, Harmonizome dataset GeneRIF Biological Term Annotations

Set type: biological term
Association: gene-biological term associations from literature-supported statements describing functions of genes
Measurement: association by literature curation

Genes (10):
- CYP2A6 (cytochrome P450 family 2 subfamily A member 6)
- F8 (coagulation factor VIII)
- HLA-DRB1 (major histocompatibility complex, class II, DR beta 1)
- HLA-DRB3 (major histocompatibility complex, class II, DR beta 3)
- IL10 (interleukin 10)
- MAPT (microtubule associated protein tau)
- NAT2 (N-acetyltransferase 2)
- SDHB (succinate dehydrogenase complex iron sulfur subunit B)
- TP53 (tumor protein p53)
- WFS1 (wolframin ER transmembrane glycoprotein)
